Disease: sporadic amyotrophic lateral sclerosis
Species: Mus musculus
Database: Alliance of Genome Resources disease annotations
Description: An amyotrophic lateral sclerosis that is characterized by random occurance of ALS without any known cause or familial member with ALS.
Identifier: DOID:0080917
Parent terms: is a amyotrophic lateral sclerosis
Evidence codes: TAS traceable author statement

Associated genes (1):
- Pcdha9 (protocadherin alpha 9): implicated, TAS (Pcdha9<em1Zhxu>) PMID:38467605; TAS (Pcdha9<em2Zhxu>) PMID:38467605
